GO term: negative regulation of protein localization to mitochondrion
Species: Canis lupus familiaris
Database: Gene Ontology annotations
Description: Any process that stops, prevents or reduces the frequency, rate or extent of protein localization to mitochondrion.
Identifier: GO:1903748
Parent terms: is a regulation of protein localization to mitochondrion; is a negative regulation of protein localization
Regulates: negatively regulates protein localization to mitochondrion
Aspect: biological process
Evidence codes: IEA electronic annotation

Genes annotated directly (3):
- DNAJA1 (DnaJ heat shock protein family (Hsp40) member A1): involved in, IEA
- SIAH3 (siah E3 ubiquitin protein ligase family member 3): involved in, IEA
- LRRK2 (leucine rich repeat kinase 2): involved in, IEA
